MP_ABNORMAL_SEMINAL_VESICLE_DEVELOPMENT
Mus musculus, MSigDB 2026.2.Mm, Mammalian Phenotype Ontology

aberrant or incomplete differentiation of either of the paired sac-like glandular structures situated posterolateral to the urinary bladder in the male and functioning as part of the reproductive system; seminal vesicles develop from the segments of the Wolffian ducts immediately adjacent to the urogenital sinus

Exact source: MP:0013317

Members (8):
- Fgfr2 (fibroblast growth factor receptor 2)
- Gdf7 (growth differentiation factor 7)
- Lactb2 (lactamase, beta 2)
- Bhlha15 (basic helix-loop-helix family, member a15)
- Hoxa13 (homeobox A13)
- Cdkn1c (cyclin dependent kinase inhibitor 1C)
- Safb (scaffold attachment factor B)
- Hoxa10 (homeobox A10)
